Organism: Mus musculus
Source: PTMsigDB
Category: disease-associated sites curated by PhosphoSitePlus

Proteins with sites that go up (3):
- Gsk3b (glycogen synthase kinase 3 beta): S9 up; S389 up; PMID 34948382
- Tpm1 (tropomyosin 1, alpha): S283 up; PMID 30567734
- Xbp1 (X-box binding protein 1): K276-sm up; S348 up; PMID 34421344

Proteins with sites that go down (3):
- A2ASS6: S3991 down; S4080 down
- Dnm1l (dynamin 1-like): S622 down; PMID 30511961
- Ulk1 (unc-51 like kinase 1): S555 down; PMID 30511961

Signature: DCM
